GO term: UDP-xylose transmembrane transporter activity
Species: Drosophila melanogaster
Database: Gene Ontology annotations
Description: Enables the transfer of UDP-xylose from one side of a membrane to the other. UDP-xylose is a substance composed of xylose in glycosidic linkage with uridine diphosphate.
Identifier: GO:0005464
Parent terms: is a pyrimidine nucleotide-sugar transmembrane transporter activity
Aspect: molecular function
Evidence codes: IBA biological aspect of ancestor; IDA direct assay; ISS sequence or structural similarity

Genes annotated directly (3):
- CG14511 (uncharacterized protein): enables, IBA
- Efr (ER GDP-fucose transporter): enables, IDA PMID:19948734; ISS; IBA
- frc (fringe connection): enables, IDA PMID:11533660

Shown not to apply (1):
- Ugalt (UDP-galactose transporter): enables, IDA PMID:11784306
